Organism: Schizosaccharomyces pombe
Source: Gene Ontology annotations
Aspect: biological process
Evidence codes: TAS traceable author statement

Genes annotated directly (4):
- SPOM_SPBPB10D8.07C (transporter): involved in, TAS PMID:30859719
- SPOM_SPBPB10D8.06C (transporter): involved in, TAS PMID:30859719
- SPOM_SPBPB10D8.05C (transporter): involved in, TAS PMID:30859719
- SPOM_SPBPB10D8.04C (transporter): involved in, TAS PMID:30859719

GO term: sulfite export across plasma membrane
The directed movement of sulfite from inside of a cell, across the plasma membrane and into the extracellular region.
Identifier: GO:0160244
Synonyms: sulfite efflux
Parent terms: is a sulfite transmembrane transport; is a export across plasma membrane; part of detoxification of sulfite
